Phenotype: Abnormal midbrain morphology
Species: Homo sapiens
Database: Human Phenotype Ontology gene annotations
Description: An abnormality of the midbrain, which has as its parts the tectum, cerebral peduncle, midbrain tegmentum and cerebral aqueduct.
Identifier: HP:0002418
Synonyms: Abnormal shape of midbrain; Abnormality of midbrain morphology; Abnormality of the mesencephalon; Abnormality of the midbrain
Parent terms: is a Abnormal brain morphology
Child terms with annotated genes: Molar tooth sign on MRI (40); Face of the giant panda sign (1); Aplasia/Hypoplasia of the midbrain (1); Abnormal substantia nigra morphology (23)

Genes with this phenotype in their diseases (18):
- FOXH1 (forkhead box H1): Septopreoptic holoprosencephaly (ORPHA:280195, frequent)
- GALC (galactosylceramidase): Adult Krabbe disease (ORPHA:206448, frequent)
- ZIC2 (Zic family zinc finger 2): Septopreoptic holoprosencephaly (ORPHA:280195, frequent)
- CRIPTO (cripto, EGF-CFC family member): Septopreoptic holoprosencephaly (ORPHA:280195, frequent)
- GAS1 (growth arrest specific 1): Septopreoptic holoprosencephaly (ORPHA:280195, frequent)
- PTCH1 (patched 1): Septopreoptic holoprosencephaly (ORPHA:280195, frequent)
- FGF8 (fibroblast growth factor 8): Septopreoptic holoprosencephaly (ORPHA:280195, frequent)
- CDON (cell adhesion associated, oncogene regulated): Septopreoptic holoprosencephaly (ORPHA:280195, frequent)
- NODAL (nodal growth differentiation factor): Septopreoptic holoprosencephaly (ORPHA:280195, frequent)
- DLL1 (delta like canonical Notch ligand 1): Septopreoptic holoprosencephaly (ORPHA:280195, frequent)
- STIL (STIL centriolar assembly protein): Septopreoptic holoprosencephaly (ORPHA:280195, frequent)
- SLC35A2 (solute carrier family 35 member A2): SLC35A2-CDG (ORPHA:356961, very rare)
- BRF1 (BRF1 general transcription factor IIIB subunit): Cerebellar-facial-dental syndrome (ORPHA:444072, occasional)
- GLI2 (GLI family zinc finger 2): Septopreoptic holoprosencephaly (ORPHA:280195, frequent)
- SIX3 (SIX homeobox 3): Septopreoptic holoprosencephaly (ORPHA:280195, frequent)
- DISP1 (dispatched RND transporter family member 1): Septopreoptic holoprosencephaly (ORPHA:280195, frequent)
- SHH (sonic hedgehog signaling molecule): Septopreoptic holoprosencephaly (ORPHA:280195, frequent)
- TGIF1 (TGFB induced factor homeobox 1): Septopreoptic holoprosencephaly (ORPHA:280195, frequent)

Further genes annotated to more specific terms (64):
- ADH1C (alcohol dehydrogenase 1C (class I), gamma polypeptide)
- AHI1 (Abelson helper integration site 1)
- ARL13B (ARF like GTPase 13B)
- ARL3 (ARF like GTPase 3)
- ARMC9 (armadillo repeat containing 9)
- ATP7B (ATPase copper transporting beta)
- ATXN2 (ataxin 2)
- ATXN3 (ataxin 3)
- ATXN8OS (ATXN8 opposite strand lncRNA)
- B9D1 (B9 domain containing 1)
- B9D2 (B9 domain containing 2)
- C2CD3 (C2 domain containing 3 centriole elongation regulator)
- CC2D2A (coiled-coil and C2 domain containing 2A)
- CEP104 (centrosomal protein 104)
- CEP120 (centrosomal protein 120)
- CEP290 (centrosomal protein 290)
- CEP41 (centrosomal protein 41)
- CPLANE1 (ciliogenesis and planar polarity effector complex subunit 1)
- CSPP1 (centrosome and spindle pole associated protein 1)
- EXOC2 (exocyst complex component 2)
- FAM149B1 (family with sequence similarity 149 member B1)
- FBXO7 (F-box protein 7)
- FTL (ferritin light chain)
- GBA1 (glucosylceramidase beta 1)
- GCH1 (GTP cyclohydrolase 1)
- IFT74 (intraflagellar transport 74)
- IMPDH2 (inosine monophosphate dehydrogenase 2)
- INPP5E (inositol polyphosphate-5-phosphatase E)
- KIAA0586 (KIAA0586)
- KIAA0753 (KIAA0753)
- KIF7 (kinesin family member 7)
- LRRK2 (leucine rich repeat kinase 2)
- MAPT (microtubule associated protein tau)
- MKS1 (MKS transition zone complex subunit 1)
- MT-TT (mitochondrially encoded tRNA threonine)
- NPHP1 (nephrocystin 1)
- NR4A2 (nuclear receptor subfamily 4 group A member 2)
- OFD1 (OFD1 centriole and centriolar satellite protein)
- PDE6D (phosphodiesterase 6D)
- PIBF1 (progesterone immunomodulatory binding factor 1)
- PRKN (parkin RBR E3 ubiquitin protein ligase)
- RAB32 (RAB32, member RAS oncogene family)
- RPGRIP1L (RPGRIP1 like)
- SLC44A1 (solute carrier family 44 member 1)
- SNCA (synuclein alpha)
- SNCAIP (synuclein alpha interacting protein)
- SPG11 (SPG11 vesicle trafficking associated, spatacsin)
- SUFU (SUFU negative regulator of hedgehog signaling)
- TBCE (tubulin folding cofactor E)
- TBP (TATA-box binding protein)
- TCTN1 (tectonic family member 1)
- TCTN3 (tectonic family member 3)
- TMEM107 (transmembrane protein 107)
- TMEM138 (transmembrane protein 138)
- TMEM216 (transmembrane protein 216)
- TMEM218 (transmembrane protein 218)
- TMEM231 (transmembrane protein 231)
- TMEM237 (transmembrane protein 237)
- TMEM67 (transmembrane protein 67)
- TOGARAM1 (TOG array regulator of axonemal microtubules 1)
- TOPORS (TOP1 binding arginine/serine rich protein, E3 ubiquitin ligase)
- VPS41 (VPS41 subunit of HOPS complex)
- WDR45 (WD repeat domain 45)
- ZNF423 (zinc finger protein 423)
